Relations of Homo sapiens IFITM2 in curated interaction databases, through Pathway Commons

IFITM2 interacts with CCNH (HPRD) [PMID 15220921]; CDK2 (BioGRID) [PMID 21319273]; CDK7 (HPRD) [PMID 15220921]; ERCC2 (HPRD) [PMID 15220921]; ERCC3 (HPRD) [PMID 15220921]; GTF2H1 (HPRD) [PMID 15220921]; GTF2H2 (HPRD) [PMID 15220921]; GTF2H3 (HPRD) [PMID 15220921]; GTF2H4 (HPRD) [PMID 15220921]; HNF4A (BIND) [PMID 14988562]; KRTAP1-1 (BioGRID) [PMID 32296183]; MNAT1 (HPRD) [PMID 15220921]; PTCD3 (IntAct/HPRD) [PMID 16169070]; RIGI (BioGRID) [PMID 32513696]; SLC10A1 (BioGRID) [PMID 32296183]; UPF3A (BIND/IntAct/BioGRID/HPRD) [PMID 15231747].